Organism: Xenopus tropicalis
Source: Alliance of Genome Resources disease annotations
Evidence codes: IEA electronic annotation

Associated genes (1):
- cdh23 (cadherin-related 23): implicated via orthology, IEA based on CDH23 (Hsa), Cdh23 (Mmu)

Disease: autosomal recessive nonsyndromic deafness 12
An autosomal recessive nonsyndromic deafness that is characterized by prelingual onset with severe to profound, stable hearing loss and has material basis in mutation in the CDH23 gene on chromosome 10q22.
Identifier: DOID:0110467
Synonyms: autosomal recessive deafness 12; AUTOSOMAL RECESSIVE NONSYNDROMIC HEARING LOSS 12; DFNB12
Parent terms: is a autosomal recessive nonsyndromic deafness
